Organism: Homo sapiens
Source: miEAA, GO Annotations indirect mature

microRNAs (29):
hsa-let-7a-3p, hsa-let-7b-3p, hsa-let-7b-5p, hsa-let-7f-1-3p, hsa-let-7f-2-3p, hsa-miR-1-3p, hsa-miR-1185-1-3p, hsa-miR-1185-2-3p, hsa-miR-124-3p, hsa-miR-126-5p, hsa-miR-155-5p, hsa-miR-15b-5p, hsa-miR-215-3p, hsa-miR-300, hsa-miR-30a-5p, hsa-miR-381-3p, hsa-miR-4666a-3p, hsa-miR-4789-5p, hsa-miR-494-3p, hsa-miR-510-3p, hsa-miR-556-3p, hsa-miR-5589-3p, hsa-miR-5700, hsa-miR-603, hsa-miR-6760-3p,
hsa-miR-8064, hsa-miR-8485, hsa-miR-944, hsa-miR-98-3p

microRNA set: Purkinje myocyte development (GO:0003165)
